GO term: phenol-containing compound metabolic process
Species: Rattus norvegicus
Database: Gene Ontology annotations
Description: The chemical reactions and pathways involving a phenol, any compound containing one or more hydroxyl groups directly attached to an aromatic carbon ring.
Identifier: GO:0018958
Synonyms: carbolic acid metabolic process; carbolic acid metabolism; hydroxybenzene metabolic process; hydroxybenzene metabolism; phenol-containing compound metabolism
Parent terms: is a metabolic process
Child terms with annotated genes: melanin metabolic process (13); catechol-containing compound metabolic process (45); 4-nitrophenol metabolic process (2); phenol-containing compound catabolic process (12); thyroid hormone metabolic process (26); serotonin metabolic process (17); phenol-containing compound biosynthetic process (35); octopamine metabolic process (1)
Aspect: biological process
Evidence codes: IEA electronic annotation; ISO sequence orthology

Genes annotated directly (3):
- Cyp1a1 (cytochrome P450, family 1, subfamily a, polypeptide 1): acts upstream of or within, ISO
- Myo5a (myosin VA): involved in, IEA
- Sult1b1 (sulfotransferase family 1B member 1): involved in, ISO

Further genes annotated to more specific terms (91):
Pnmt, Th, Maoa, Sncaip, Dbh, Gata3, Cyp2d2, Sult2a1, Tomt, Spr, Dct, Dio1, Gpr37, Mdga1, Gch1, Slc45a2, Tyrp1, Hprt1, Rtl4, Pmel, Ly6e, Cga, Slc16a2, Npr1, Aldh2,
Epas1, Tph1, Grin2a, Agtr1a, Ddc, Aldh9a1, Ednra, Duox1, Agtr2, Ctsb, Snca, Prkn, Slc1a1, Comt, Slc6a3, Hand2, Drd2, Tph2, Iyd, Ctsk, Slc5a5, Kl, Bcl2, Ctsl, Cited1,
Gnat2, Crhr2, Atp2b2, Slco4a1, Atp7a, Pde1b, Ndufs4, Sncb, Crym, Htr1a, Asip, Gcnt4, Dio2, Cpq, Cyp2d4, Med1, Tpo, Akr1b1, Dio3, Cyp2e1, Dao, Oca2, Slc16a10, Ttr, Tgfb2,
Tg, Slc26a7, Rnf180, Insm1, Duox2, Maob, Trpc1, Vhl, Slitrk1, Nr4a2, Btbd9, Sult1a1, Mc1r, Fah, Tyr, Foxe1
